microRNA set: MGST1
Species: Homo sapiens
Database: miEAA, miRTarBase mature

microRNAs (2):
- hsa-miR-96-5p
- hsa-miR-652-3p
